Gene set: ENOX2
Species: Homo sapiens
Database: Harmonizome dataset Pathway Commons Protein-Protein Interactions
Description: ecto-NOX disulfide-thiol exchanger 2. This gene is a tumor-specific member of the ECTO-NOX family of genes that encode cell surface NADH oxidases. The encoded protein has two enzymatic activities: catalysis of hydroquinone or NADH oxidation, and protein disulfide interchange. The protein also displays prion-like properties. Alternative splicing results in multiple transcript variants. [provided by RefSeq, Aug 2013] (NCBI Entrez Gene Database, 10495)
Link: http://www.ncbi.nlm.nih.gov/gene/10495
Set type: interacting protein
Association: protein-protein associations from low-throughput or high-throughput protein-protein interaction data
Measurement: association by data aggregation

Genes (126):
NOC2L ZNF300 RAB13 SMARCA1 NUMA1 SLC27A4 AGPAT5 ENOX1 ATAD3A CLASP1 DOCK8 RPS27L DDX41 TRIM23 INTS3 MYO1B ATP2A2 NCAPG KRT9 CEBPZ UBA52 INTS6 GTPBP2 HADHA IMPA1
NUP98 SLC25A6 E2F3 POLG TRRAP IMMT ACADS PMM1 HSPA9 SEC61A1 MSH2 GPD2 NAT10 PARP1 DDB1 SMPD4 NUP205 SLC25A10 MYO1C RHOT2 TNXB ALPI RB1 RFC1 SLC25A4
SLC2A1 SUN2 NOLC1 CPT1A MATR3 SFMBT1 TECR ZBED4 NDUFS1 ZNF148 LRPPRC XRCC6 TCF7L2 KRT14 SLC25A3 LMNA LBR ADGRF5 SRPK2 AHCTF1 CTNNB1 RBSN PRKDC ATP1A1 INTS5
GPAM HLTF STT3A AKAP8 MYO6 ZC3H11A AFG3L2 SLC25A5 TMEM33 CTNNA1 MYBBP1A TUBB4B RPS3 DHCR7 KAT2A TRIM28 SLC16A3 TFRC NOTCH3 SOX2 ITGB1 KDM1A WRN SCD CCDC9
HSPA5 HNRNPU BMI1 EEF1A1 HSPA6 HELLS KRT1 PCLO SP1 EFTUD2 L3MBTL3 NUP93 RHOT1 ALB MAGEA11 DHX33 PGAP1 DHX9 TCERG1 MSH6 NUCLEOLIN XRCC5 DDX21 NPLOC4 SHOC2
PRKCD
